non-motile cilium assembly
Xenopus tropicalis, Gene Ontology annotations

The aggregation, arrangement and bonding together of a set of components to form a non-motile cilium.

Identifier: GO:1905515
Synonyms: non-motile cilium formation; nonmotile cilium assembly; nonmotile cilium formation
Parent terms: is a cilium assembly
Aspect: biological process
Evidence codes: IBA biological aspect of ancestor; IEA electronic annotation; ISS sequence or structural similarity

Genes annotated directly (6):
- bbs1 (Bardet-Biedl syndrome 1): acts upstream of or within, IEA | involved in, IBA
- bbs7 (Bardet-Biedl syndrome 7): acts upstream of or within, IEA
- c2cd3 (C2 calcium-dependent domain containing 3): acts upstream of or within, ISS
- ttc8 (tetratricopeptide repeat domain 8): acts upstream of or within, IEA | involved in, IBA
- cep126 (centrosomal protein 126): acts upstream of or within, IEA
- bbs2 (Bardet-Biedl syndrome 2): acts upstream of or within, IEA

Genes annotated directly: involved in, IBA (20):
- arl13a (ARF like GTPase 13A)
- arl13b (ARF like GTPase 13B)
- cc2d2a (coiled-coil and C2 domain containing 2A)
- ccdc13 (coiled-coil domain containing 13)
- cep290 (centrosomal protein 290)
- fuz (fuzzy planar cell polarity protein)
- gorab (golgin, RAB6-interacting)
- ift122 (intraflagellar transport 122)
- ift57 (intraflagellar transport 57)
- ift88 (intraflagellar transport 88)
- pcm1 (pericentriolar material 1)
- rpgrip1 (RPGR interacting protein 1)
- rpgrip1l (RPGRIP1-like)
- tbc1d32 (TBC1 domain family member 32)
- tmem107 (transmembrane protein 107)
- tmem17b (transmembrane protein 17b)
- tmem17l (transmembrane protein 17 like)
- tmem216 (transmembrane protein 216)
- tmem80 (transmembrane protein 80)
- wdr35 (WD repeat domain 35)
